Organism: Sus scrofa
Source: Gene Ontology annotations
Aspect: biological process
Evidence codes: IEA electronic annotation

Genes annotated directly (1):
- CPLX1 (complexin 1): involved in, IEA

GO term: regulation of exocytic insertion of neurotransmitter receptor to postsynaptic membrane
Any process that modulates the frequency, rate or extent of exocytic fusion of neurotransmitter receptor containing vesicles into the postsynaptic membrane.
Identifier: GO:0099145
Parent terms: is a regulation of exocytosis; is a regulation of protein transport; is a regulation of biological quality; is a regulation of receptor localization to synapse; is a regulation of protein localization to cell periphery; is a regulation of protein localization to membrane
Regulates: regulates exocytic insertion of neurotransmitter receptor to postsynaptic membrane
